# mitochondrial DNA catabolic process

Organism: Saccharomyces cerevisiae S288C
Source: Gene Ontology annotations
Aspect: biological process
Evidence codes: IMP mutant phenotype

The chemical reactions and pathways resulting in the breakdown of mitochondrial DNA.

Genes annotated directly (1):
- MIP1 (DNA-directed DNA polymerase gamma MIP1): involved in, IMP (part of cellular response to nitrogen starvation) PMID:29519802

Identifier: GO:0032043
Synonyms: mitochondrial DNA breakdown; mitochondrial DNA catabolism; mitochondrial DNA degradation; mtDNA breakdown; mtDNA catabolic process; mtDNA catabolism
Parent terms: is a DNA catabolic process; is a mitochondrial DNA metabolic process
